# response to monosaccharide (GO:0034284)

Organism: Mus musculus
Source: miEAA, GO Annotations indirect mature

microRNAs (4):
- mmu-miR-466d-5p
- mmu-miR-466i-5p
- mmu-miR-466k
- mmu-miR-466l-5p
